Organism: Rattus norvegicus
Source: miEAA, GO Annotations indirect mature

microRNAs (3):
- rno-miR-29a-3p
- rno-miR-139-5p
- rno-miR-195-5p

microRNA set: neuromuscular process controlling balance (GO:0050885)
